Organism: Homo sapiens
Source: Enrichr library BioPlex 2017
Set type: proteins that physically interact with the named protein or belong to its complex
Resource: http://bioplex.hms.harvard.edu/

Genes (51):
- AHNAK (AHNAK nucleoprotein)
- AHNAK2 (AHNAK nucleoprotein 2)
- AP2A1 (adaptor related protein complex 2 subunit alpha 1)
- ARVCF (ARVCF delta catenin family member)
- CCNY (cyclin Y)
- CCNYL1 (cyclin Y like 1)
- CD109 (CD109 molecule)
- CNTN1 (contactin 1)
- CSNK1G3 (casein kinase 1 gamma 3)
- DLG1 (discs large MAGUK scaffold protein 1)
- EEF1A2 (eukaryotic translation elongation factor 1 alpha 2)
- EEPD1 (endonuclease/exonuclease/phosphatase family domain containing 1)
- EFNA5 (ephrin A5)
- EFR3A (EFR3 homolog A)
- EFR3B (EFR3 homolog B)
- EPB41L2 (erythrocyte membrane protein band 4.1 like 2)
- EPHA2 (EPH receptor A2)
- ERICH5 (glutamate rich 5)
- FAM171A2 (family with sequence similarity 171 member A2)
- FYN (FYN proto-oncogene, Src family tyrosine kinase)
- GAP43 (growth associated protein 43)
- GNAO1 (G protein subunit alpha o1)
- GNAQ (G protein subunit alpha q)
- GNAZ (G protein subunit alpha z)
- GNB4 (G protein subunit beta 4)
- GPRIN1 (G protein regulated inducer of neurite outgrowth 1)
- GRTP1 (growth hormone regulated TBC protein 1)
- HRAS (HRas proto-oncogene, GTPase)
- INA (internexin neuronal intermediate filament protein alpha)
- MICAL1 (microtubule associated monooxygenase, calponin and LIM domain containing 1)
- NCKAP1 (NCK associated protein 1)
- NRAS (NRAS proto-oncogene, GTPase)
- NRN1 (neuritin 1)
- PAG1 (phosphoprotein membrane anchor with glycosphingolipid microdomains 1)
- PALM (paralemmin)
- PALM3 (paralemmin 3)
- PPP2R5E (protein phosphatase 2 regulatory subunit B'epsilon)
- PRKAR2B (protein kinase cAMP-dependent type II regulatory subunit beta)
- PROCR (protein C receptor)
- PTPRG (protein tyrosine phosphatase receptor type G)
- PYGB (glycogen phosphorylase B)
- RFTN1 (raftlin, lipid raft linker 1)
- SNAP23 (synaptosome associated protein 23)
- SVIP (small VCP interacting protein)
- UBTD1 (ubiquitin domain containing 1)
- UBTD2 (ubiquitin domain containing 2)
- ULBP2 (UL16 binding protein 2)
- ULBP3 (UL16 binding protein 3)
- WASF2 (WASP family member 2)
- YES1 (YES proto-oncogene 1, Src family tyrosine kinase)
- ZMPSTE24 (zinc metallopeptidase STE24)

Gene list: GJB7
